GO term: exocrine pancreas development
Species: Xenopus laevis
Database: Gene Ontology annotations
Description: The process whose specific outcome is the progression of the exocrine pancreas over time, from its formation to the mature structure. The exocrine pancreas produces and store zymogens of digestive enzymes, such as chymotrypsinogen and trypsinogen in the acinar cells.
Identifier: GO:0031017
Parent terms: is a gland development; part of pancreas development; part of exocrine system development; part of digestive system development
Aspect: biological process
Evidence codes: ISS sequence or structural similarity

Genes annotated directly (1):
- ptf1a.L (pancreas associated transcription factor 1a L homeolog): acts upstream of or within, ISS
